# severe combined immunodeficiency 105

Organism: Caenorhabditis elegans
Source: Alliance of Genome Resources disease annotations
Evidence codes: IEA electronic annotation

A severe combined immunodeficiency that is characterized by onset of recurrent infections in early infancy and that has material basis in homozygous or compound heterozygous mutation in the PTPRC gene on chromosome 1q31.

Associated genes (1):
- clr-1 (Receptor-type tyrosine-protein phosphatase;protein-tyrosine-phosphatase): implicated via orthology, IEA based on PTPRC (Hsa)

Identifier: DOID:0061074
Synonyms: IMD105; IMMUNODEFICIENCY 105
Parent terms: is a autosomal recessive disease; is a severe combined immunodeficiency
